septin ring organization
Candida tropicalis MYA-3404, Gene Ontology annotations

Control of the formation, spatial distribution, and breakdown of the septin ring.

Identifier: GO:0031106
Synonyms: septin ring organisation
Parent terms: is a septin cytoskeleton organization
Child terms with annotated genes: septin ring assembly (4); cellular bud neck septin ring organization (2)
Aspect: biological process
Evidence codes: IEA electronic annotation

Genes annotated directly (1):
- RSR1 (Ras family GTPase): acts upstream of or within, IEA

Further genes annotated to more specific terms (6):
- CDC10 (septin)
- CDC11 (septin)
- TPD3 (protein phosphatase 2A structural subunit)
- CDC12 (septin)
- PPH21 (phosphoprotein phosphatase 2A catalytic subunit)
- GIN4 (protein kinase)
